Relations of Homo sapiens ANGPTL5 in curated interaction databases, through Pathway Commons

ANGPTL5 interacts with HNRNPM (IntAct/BioGRID) [PMID 30021884]; LILRB2 (IntAct/DIP) [PMID 22660330, 24899623].